microRNA set: C21orf62
Species: Homo sapiens
Database: miEAA, miRTarBase mature

microRNAs (22):
- hsa-miR-1224-3p
- hsa-miR-129-5p
- hsa-miR-1306-5p
- hsa-miR-15a-5p
- hsa-miR-15b-5p
- hsa-miR-16-5p
- hsa-miR-188-3p
- hsa-miR-195-5p
- hsa-miR-204-5p
- hsa-miR-211-5p
- hsa-miR-2278
- hsa-miR-335-5p
- hsa-miR-424-5p
- hsa-miR-4287
- hsa-miR-4685-3p
- hsa-miR-4690-3p
- hsa-miR-497-5p
- hsa-miR-5685
- hsa-miR-6501-3p
- hsa-miR-6729-3p
- hsa-miR-6832-3p
- hsa-miR-6838-5p
